GO term: interleukin-7 receptor activity
Species: Sus scrofa
Database: Gene Ontology annotations
Description: Combining with interleukin-7 and transmitting the signal from one side of the membrane to the other to initiate a change in cell activity.
Identifier: GO:0004917
Synonyms: IL-7 receptor activity; IL-7R
Parent terms: is a cytokine receptor activity
Aspect: molecular function
Evidence codes: IBA biological aspect of ancestor; IEA electronic annotation

Genes annotated directly (1):
- IL7R (interleukin 7 receptor): enables, IBA; IEA
